Organism: Homo sapiens
Source: miEAA, NPInter precursor

microRNAs (2):
- hsa-mir-148a
- hsa-mir-148b

microRNA set: STK11IP
